Transcription factor: Meis1 (Meis homeobox 1) (part 2 of 3)
Species: Mus musculus
Database: TFLink, small- and large-scale evidence

Targets, continued:
Fan1 Akr1b7 Rfc5 Zswim8 Fam217b Tnfrsf12a Phkb Zfp9 Runx3 Irf9 Slc2a4 Eri2 Fam222a Gm29609 S100pbp Rasl11a Gtf2h5 Tbc1d14 Plpp2 Catsperd Vpreb1a Atpaf1 Gas1 Arg1 Trim55
Acox3 Gcat Pfkl Ccdc138 Mettl27 Uevld Plxna3 Inava Tmub2 Wee2 Nup93 Mccc2 Psmd4 Uba5 Camsap1 Bbs12 Rnf41 Ccdc51 Rras2 Cd320 Nfkbie Sympk Tmem176b Vps50 Ccn2
Itgax Inpp5f Kdm4b Upk1a Trappc4 Stag3 Mrln Usf1 Psmb2 Gpx1 Fam219a Zfp692 Rnf141 Yrdc Rasgef1b Myocd Alg5 Cdc42bpa Tubb4b Nrtn Rogdi Slc16a3 Parvb Tfam Atxn7l3
Ube2m Apbb1ip Dct Ccr5 Amd1 Cdkn1c Snapc1 H2-Q10 Dcaf13 Gatd3a Rps26 Wwp1 Ncor2 Rab8b Kcna2 Matr3 B3galt2 Iqgap3 Cox15 Plau Ccdc9b Islr Tmie Dnaaf1 Dnai1
Dsg4 Armcx2 Mdh2 Itsn2 Nars2 Zfp235 Zfp566 Dennd5a Orm1 Smim7 Sepsecs Ino80c Igf1 Gm15557 Sorcs2 Stard13 R3hcc1l Zbtb24 Ppp1r15a Uqcrb Rarb Chd1l Smn1 Gm17482 Flcn
Abhd14a Ppp2r3a B4galnt4 Odc1 Catspere2 Setd5 Ndufb7 Shprh Arhgap31 Gna12 Fam181a Pip5k1c Muc13 Ndufa2 Fam120b Fastkd1 Cytip Mtmr12 Polr3h Mlh3 Csf1r Tmem14c Abcb6 Ccdc47 Pdxp
Fosl1 Sarnp Ep400 Wdr36 Coa8 Acaca Pias1 Ndufb6 Zfp28 Tpgs1 Zbtb21 Cox6b1 Ddx27 Cep131 Fam227b Ccdc82 Ly6e Tcerg1 Odad4 Rhobtb2 Ccdc122 Wdr73 Il36a Has1 Ppox
Ssu72 Cpne6 Naip1 1700025C18Rik Nat10 Traf2 Zscan21 Ahdc1 Nrbf2 Fam219b Vps11 Sirt1 Bmerb1 Dock1 Thoc2 Tbc1d15 Grin2d Chmp4b Fahd1 Cd33 Slc19a1 Epb41l4b Golph3 Tmppe Ube2j2
Cdc73 Zfp960 Pcif1 Cyp39a1 Snapc3 Man2c1 Arvcf Arl6ip1 Rnf135 Tedc2 Nipal3 Mier3 Ston1 Mrpl10 Fryl Oas1d Kpna7 Atr Ipo11 Rpl18 Atp9b Dusp1 Fa2h Prkca Gm527
Stfa2l1 Sec23b Zfp994 Kctd2 Fmc1 Tor1aip1 Mob2 Nploc4 Slc12a7 Eif2b4 Caln1 Stpg1 Rita1 Mgat5 Tnks Tcf4 Tmem259 Hk1 Klhl23 Stk39 Zswim6 Greb1 Dock4 Slc9a1 Dgkk
Lyrm9 Bet1 Necap1 Dll3 Elavl4 Kank2 Cox5b Zbtb40 Ttf2 Gemin2 Ttc41 Slc38a6 Exoc3 Gorab Rai2 Or4d10b Vwf Gapvd1 Piezo1 Slc16a13 Hivep2 Fbxo32 Ube2e2 Mrpl18 Rfx7
Sra1 Pa2g4 Gxylt2 Ung Ndufv3 Sema3e Abcc10 Parp11 Rsl24d1 Glra1 Esf1 Srl Zfp148 Stra8 Abhd11 Bik Lgals8 Slc16a1 Ifi27 Caskin2 Lrrn3 Prc1 Yy1 Add2 Trank1
Acad12 Eloa Ccdc87 Zbtb7a Kdg4 Foxj1 Lama1 Nfkbib Dnhd1 Mc1r Uhrf2 Hmcn1 Tulp4 Zfp949 Nmbr Prmt2 Src Urm1 Ppp1r15b Calr Cenpp Pilra Ftsj1 Atf2 Bhlhb9
Senp8 Pkib Pygb Lrwd1 Tax1bp3 Tbc1d13 Abhd8 Lpgat1 Dpp7 Ndc1 Camk2n2 Rpl36a Smarca5 Rbfox3 Armc8 Zfp706 Lyset Cpxm1 Tob1 Rccd1 Ppp6r3 Rassf6 Arhgap33 Becn1 Nat8l
Nudt13 Zfp414 Stat6 Sf3b6 H2-Eb2 Rimbp2 Nfya Pes1 Vit Acsl6 Crb1 Lst1 Golga5 Trgv7 Rpusd3 Pdcl Zfand4 Proser1 Galr3 Mpzl1 Pbld2 Wdr12 Arv1 Frat1 Tmem198
Supt5 Zfp106 Kptn Col18a1 Zfp619 Bag4 Rnf113a1 Vps51 Rhbdd1 Rnf217 Lnx2 Resf1 H2ac23 Wnt6 Spats2l Tmem179 Purb Abcb8 Lsm1 Stox1 Fam221b Dipk2a Taf6l Csf3 Ext1
Dnaaf19 Senp6 Dnajc27 Sirt6 Fahd2a Thbs1 Tcta Vac14 Myo1h Mapre2 Gsk3a Tshz1 Cdr2l Dnase1l1 Fasn Ankrd35 Pabpc1l Sc5d Ankrd50 Sirt7 Dpysl2 Gpi1 Atp6v0c Srgn Prickle1
Rheb Zfp787 Rpsa Peds1 Clic4 Gm7008 Kif23 Cdc27 Atp5mc3 Xkr6 Bcl10 Adra1b Lmo2 Gpr45 Egf Smg9 Ppp2r3d Ndufab1 Mapk14 Mtmr14 Bahcc1 Tmf1 Grip1 Ifitm6 Ugp2
Usp33 Hoxa6 Zfp652 Srr 9530068E07Rik Ppp1r13b S100a2 Rapgef6 Lgals9 Smc5 Zfp1 Aen Bfar Rbm7 Rtn4rl1 AI987944 Mtcl3 Tifa Gm9903 Zgrf1 Dag1 Ift81 Hivep3 Prr3 Cct4
Neil1 Mpzl3 Ube2f Dtnb Aarsd1 Zfp605 Ndufb3 Polr2b Il15ra Bbs5 Zxdc Mrs2 Coq10b Pgls Ephb2 Coxfa4 Odad3 Eogt Shpk Rps5 Ptn Spns3 Hnf1b Prmt6 Thra
Pate2 Cdk5 Eral1 Lsg1 Crppa Gm21969 Gpr55 Plscr1 Kpna2 Btg4 Rps9 Zfp935 Eif3k Wdr75 Phf7 Nup54 Zfp472 Lyar Hoxa4 Ccnq Il12a Gzmk Ak3 Uap1l1 Slc30a6
Otulinl Nr6a1 Chst12 Stambp Rhoq Slc6a6 Timm9 Pcp4 Esrrb Pfn4 Fig4 Eml5 Klre1 Defb26 Mapt Prkar2a Rgs18 Ccdc38 Cog5 Bloc1s2 Ankfy1 Igdcc3 Cfdp1 Cd5 Ccn4
Wdtc1 Plcl2 Baz1b Gpr12 Sass6 Pak1ip1 Ilrun Disp2 Ntf3 Ss18l2 Mrps5 Acp3 Slc35d1 Trbv12-1 Lif Slc12a5 Rab37 Trav13n-4 Rab11b Nrn1l Mospd3 Spag7 Cebpe Trim17 Hoxb9
Mlh1 Pakap Wfdc6a Tspan18 Prcc Snrpg Golim4 Gm21985 Cmpk2 Iars1 Gpat3 Gng11 P3h1 Atp5mc1 Lrmda Eepd1 Cks2 Inka2 Thbs3 H2bc18 Mnd1 Ass1 Kcnc1 Sorcs1 Bdh2
Bst2 Msl3l2 Cyp11a1 Tagln2 Eeig1 Cfap210 Tmem275 Cramp1 Srp14 Fbxl19 Sema6d Gpr155 Spmip11 Col5a1 Oaz2 Smarca4 Tmem42 Oas2 Ptgfrn Lrrc8b Lig4 Mob3a Enah Zfat Rab28
Bsx Pwwp3a Zmiz2 Rad23b Rab23 Drc11 Ackr3 Fez2 Zfp661 Vapb Gan Nucks1 Kctd21 A930004D18Rik Lmod1 Dtx1 Ska2 Wdr93 Prps1l3 Tigd3 Enpp5 Eea1 Psg22 Phf8 Itga1
Cdadc1 Ccdc85b Anapc10 Tmem125 Tst Fam199x Pgm1 Tbc1d7 Gigyf1 F5 Cox5a Dux Ifi47 Josd2 Tnfaip1 Apoc2 Ccng2 Setd1b Hs1bp3 Rab14 Kansl3 Sgcb Usp28 Ttc3 Elane
Vps26c Ptpn23 Ulbp1 Ighv1-85 Castor2 Paf1 Zfp367 Gemin8 Lgals3bp H2az1 Lima1 Sinhcaf Nudt2 Relb Apoh Xrra1 Slc6a16 B230217C12Rik Doc2b Alkbh7 Myo1d Tafa3 Nab2 4933427D14Rik Ripor2
Creld1 Rmnd5a St8sia3 Sv2a Naa10 Id2 Tent2 Slc25a15 Meiosin Begain Strap Harbi1 Ifi35 Tbx2 Gins2 Cpe Ptpdc1 Gem Gtf3a Snx3 Dolk Katnal1 Tbc1d31 Ppp1r37 Traf1
Sox18 Suox Naip6 Zfp239 Perp Pfas Zfp963 Rgma Mmrn2 Syngap1 Cthrc1 Bcap31 Fkbp1a Usp35 Ube3d Pbld1 Abcf2 Ndst4 Ccnl2 Cfap119 Pak1 Atp6v1e1 Brox Erg28 Mrpl37
Hoxb7 Gm10718 Nol4 Spata6l Rcc2 Mcm7 Rhot2 Pdzd11 Gtf2f2 Gng3 Tshz3 Msl3 Rars2 Abraxas2 Gm28038 Aktip Tm7sf2 Btla Psma1 Zbtb5 Stard9 Pla2g2f Smarcc2 Nol9 Zbtb33
Tex2 Cd164 Lypla1 Mast4 Lrrc9 Rnf10 Idua Xkr8 Ephb1 Ubald2 Aldh6a1 Gaa Bpifb4 3300002I08Rik C1qtnf6 Pex13 Rgl3 Aip Nans Cracr2a Nubpl Tmem107 Cep57l1 Ubash3b Zfp420
Adamtsl5 Nudt18 Fstl3 Jmjd6 Fgf15 Sncaip Nagk Igfbp4 Fbxl20 Hyal1 Gpr137c Ube2u Eme2 Myh10 Golgb1 Kcnma1 Mettl25 Zfp715 Rufy2 Psph Cnr1 Gnat1 Sycp2l Fzd1 Nampt
Atg16l2 Chmp7 Klhl15 Arhgef12 Kcnu1 Blnk Clvs2 Vps45 Tgfb3 Nisch Patl1 Ikzf2 Spx Slain2 Vars1 Snx16 Akr1c14 Atp5mk Rasa1 Col7a1 Dusp22 Osm Camk2b Sorbs3 Decr2
Nudt3 Neurl3 Coasy Atg9a Cnot9 Gm20503 Nkg7 Tpra1 Uqcr11 Cfap20 Cat Gtf3c1 Hoxd1 Rbm46 Pank4 Tubgcp4 Tac2 Cdnf Sh3gl1 Tceal9 Tsfm Ube4a Map3k3 Rpgrip1l Gm28053
Synpo Gfod1 Usp3 Cyld Atad3a Spon2 Serinc5 Erlec1 Ube2d3 Ttc21b Slc25a38 Tbce Prl3c1 Ddx56 Gm10797 Hpf1 Nrp2 Hmcn2 Or52n20 Usp14 Gdi1 Gpr6 Gm10762 6820408C15Rik Socs5
Gm5269 Ttc7 Lhfpl4 Nat8f4 Atg13 Clxn Tars3 Il2rb Cnot6l Lrrc25 Ppm1f Abca4 Mcemp1 H4c1 Ankrd2 Sfxn1 Pars2 Cyb5d1 Scrt2 Slf2 Ndufa10 Cry2 Orai3 Cdk2ap1 Cyfip2
Cfh Ly6m Muc5ac Uqcc1 Trem1 Adgrf2 Hinfp Dcakd Jak1 Tmem18 B4galt6 Pappa2 Dsn1 Ssc4d Mastl Cab39 Msl1 Ofcc1 Trmt5 Tox Nsrp1 Slc43a2 Btg1b Mafb Kif26b
Tef Gm21981 Trav16d-dv11 Hbp1 Nop16 Msh6 Slc12a6 BC049762 Usp29 Ankrd13d Lmbr1 Fam98c Glb1 Kcnip3 Psd3 Zbtb3 Tmem170 Elapor1 Acbd3 Egln1 Rit1 Gja1 Lbhd1 Cbx6 Polrmt
Zeb1 Map2k1 Hcn3 Rpl5 Foxj3 Zfp800 Nudt5 Arl14ep Specc1 Pcbp3 Zfp667 Abcc1 Tspan17 Samd14 Ptges3l Ccdc80 Aym1 Ubr7 Igsf10 Fv1 Wfs1 Mocs3 Itfg2 Zswim7 Gm10941
Washc1 Lrch3 St6gal1 Diaph3 Ceacam2 Slc25a5 Cxcl10 Itpkc Klf2 Ilf3 Dpf3 Hadh Madcam1 Hdac1 Pdxk Arpp21 Aplnr Rps20 Znrf1 Eef2kmt Sntg1 Oprm1 Arpc2 Cdh18 Khdc4
Esd Lamp5 Acer2 Zbp1 Ofd1 Mipol1 Mrto4 Ssbp3 Chrd Wdr45 Tgfbr2 Chpt1 Rab35 Slc33a2 Nipsnap2 Sccpdh Iqank1 Rbm18 Mbd6 Tiprl Adora2b Erh Tceanc H2ac7 Zfp326
Alkbh5 Fam133b Mkks Pusl1 Fut9 Mdn1 Trbv1 Pwp2 Mtnd5 Scml4 Yif1b Cln5 Garin1b Cttnbp2nl Ddx39b Clcn4 Txndc15 Ccdc88b Ppp1r12c Cotl1 Mindy3 Sphk2 Cdc5l Gmpr2 Pstpip1
Racgap1 Rbm15b Ablim1 Micall1 Ncoa2 Mib2 Anapc7 Lcp1 Chka Zfp575 Drc7 Frat2 Zmym4 Rab6a Gorasp1 Chmp6 Cdk4 Cops3 Btk Slc26a4 Rnd1 Ak2 Qtman Tex24 Upf2
Ckap2 Slx9 Ndufa8 Prkag2 Nktr Med18 Mnat1 Psmb5 Rmnd1 Mapkapk3 Haus1 Polq Bdh1 Mrpl24 Arsg Apobec4 Akr1c12 Vrk1 Usp20 Usp4 Amer1 Pafah1b1 Stk32c Cox7c Fam135a
Tuba4a Tlr4 Nfia Sec22a Pik3cg Rtel1 Ubap2l Adamts13 Ppp1r13l Gtf2h2 Stkld1 Atp5mc2 Zfp423 Fyco1 Dnah1 Cnga3 Osbpl5 Rhoh Ddx54 Pigyl Thsd7b Rhobtb1 Agrn Cimap2 Tmem131
Asic5 Tma16 Th Ppfibp2 Ppp1r21 Pclaf Hnrnpa3 Bahd1 Pttg1ip Synpo2 Gypc Dusp13 Mark3 Clybl Acadm Psma6 Ubtd2 Map4k1 Tceal8 Nod2 Zfp846 Anxa5 Pcdh17 Gpc2 Cit
Ccdc28b Mthfr Pkmyt1 Atp1b2 Elob Syp Wdr6 Septin10 Ep300 Sod1 Eif4ebp2 Gpr35 Stradb Pafah1b2 Pkhd1 Tbx18 Slc68a1 Caprin2 Renbp Fam234b Alg3 Pcf11 Clstn3 Eif2ak4 Mark2
Ide Slc16a10 Srsf2 Gins4 Colgalt2 Antkmt Fzd3 Dnajc4 Eif4ebp1 Hlx Slc30a3 P2rx1 Rp2 Vps13d Prmt3 Hgfac Med11 Paip1 Usp45 Tmem129 Hddc3 Zfp120 Slc67a2 Bpifb5 Plcxd1
Nuggc Endog Ube2e3 Drosha Pheta2 Trappc12 Rnf213 Pdlim3 Dhrs9 Zfp454 Rpl32 Prorsd1 Mical1 Pld4 Actl6a Pag1 Zfp263 Sftpb Stk26 Acy3 Myadm Hoxa5 Ets2 Slc43a1 Hdc
Actr1b Mrpl17 Bmp2k Dbndd2 Tmem248 Insm2 Crhr1 Chaf1b Tmx1 Nme6 Foxc1 Trmt13 Asl Glo1 Fubp1 Smpdl3b Polr2d Tut7 Hnrnpa0 Echdc3 Sgo1 Tppp Gpr108 Mea1 Lrfn2
Gtf2i Arl1 Mrpl48 Traj31 Taf10 Nsun4 Map3k8 Eif3a Twsg1 Rabl2 R3hdm4 Cracd Agtr1a Synj2 Cenpm Rgcc Cd69 Cdca3 Ahrr Cpne5 Plk2 Eif3h Pycr3 Adck1 Myo1g
Ints2 Cntrob Lgr6 Mctp1 Tnk1 Mfge8 Cfp Dis3 Asnsd1 Yeats4 Sh3d19 Actr2 Slc2a6 Mid1 Enthd1 Cdc20b Cnbp Kcnc3 Rchy1 Rpl4 Fbxo36 Adcy3 Tfb2m Pnkd Eri3
Cyb5r4 Nup153 Gcc2 Eif4a1 Rhoa Gsta4 Tomm5 Rpl14 Alms1 Bmyc Ccdc13 Qtrt1 Ccne2 Mapk9 Casq2 Kif5c Gen1 Mlf1 Oscar Cetn4 Supv3l1 Adcy6 Cadm2 Col4a2 Cog2
Cep162 Id4 Siah1b Ptrhd1 Fto Ciao2b Ippk Vav1 Mcfd2 Adcy8 Arrdc2 Caml Eef1g Arid3a Gm10401 Camkk2 Xrn1 Rai1 Slc15a4 Pkdcc Dus3l Tgfa Celf1 Acot5 Eipr1
Cd244a Rfc3 Aldoc Polr2k Tyro3 Sp4 Lefty1 Fam185a Mtrex Rbm27 Fetub Ctbp1 Mbd2 Chmp5 Wdr89 Kras Tbx21 Senp1 Nectin1 Pex6 Tcea1 Spcs1 R3hdm2 Cstdc2 Borcs8
Zfp319 Fgr Mad2l2 Kdm4d Dennd1b Yipf3 Susd2 Poglut1 Sec22c Abhd14b Oxct1 Atp13a1 Cbx4 Tmem151a Cd28 Sp7 Pkm Adam12 Gm12258 Dcps Acot4 Acvrl1 Srd5a1 Rfwd3 Mthfsd
Epb41l1 Ppdpf Nck2 Gata3os Brms1l Ttf1 Akap8 Mrps11 Vav3 Agpat2 Fmr1 Eif5 Wdr19 Tfb1m Rara Cers6 Riox1 Ccar1 Rgs19 Phip Avpi1 Katna1 Calcoco1 Mzf1 Phf20l1
Polr2m Hace1 Hspa4 Arhgef2 Ggct Dcaf6 Negr1 Gfer Map2k7 Comtd1 Uqcrq Sgsm1 Nop10 Sema6a Naa60 Pxk S100a13 Cdk20 Cryzl1 Sgms2 Gpr18 Sptssb Pithd1 Rubcn Arl8a
Galnt7 Sh3bp2 Csmd2 Tmem147 Atp8a1 Irs2 Unc45b Rad51ap2 Anapc13 Tm2d2 Magi3 Mtmr1 Fzd9 Qars1 Rad51 Scd1 Cdca7l Lrrc32 Crnn Tbkbp1 Serpinb6e Zswim5 Alkbh3 Cep290 Tgds
Nars1 Anapc5 Rassf7 Nectin4 Smap2 Eif1ad Gbx1 Rab5if Phf21b Tmed9 Cacnb1 Cstb Bbs2 Auts2 Ppfia1 Astn1 Hgh1 Eif2s2 Rab7 Atad2b Rnf7l Nek10 Aak1 Zfp764l1 Gna13
Thbs4 Snapc5 Nxpe3 Mpv17l Cacybp Scamp1 Coq2 Itgb6 Kcnn3 Fxr2 Btd Aldh1a1 Cc2d1a Lats2 Asns Neurl4 Aebp2 Uap1 Tatdn2 Ube2v1 Csmd1 Bub1b Nedd9 Gse1 Tcp11l1
Cnksr3 Fam163b Cfap263 Msh4 Prpf31 Asb8 Thop1 Clk2 Flna Irf5 Chchd1 Snrnp35 Slc27a2 4933415A04Rik Itgb3bp Map9 Klhdc1 Rasgrp3 Zfp64 Dhrs1 Mif4gd Mpc2 Brd4 Fli1 Nudt14
H2ac15 Rock2 Tyk2 Gpr132 Rpl34 Top2b Aqp3 Fastk 1700102P08Rik Lrrc73 Stx11 Wdr46 Cerk Cdip1 Pigt Nudcd2 Etf1 Hspa1l Dazap2 Uba52 Fbxo7 Ccno Trim21 Zdhhc2 Zfp518b
Cryba1 Tatdn3 Fhip2a Asic1 Gpr183 Smim3 Dusp4 Garem1 Rexo1 Gbf1 Gbp11 Haus7 Trib2 Rbmxl1 Evi5l Pbx3 Dnajc25 Npr1 Atp7b Sell Frmd4b 6430548M08Rik Nags Orc3 Sec61a2
Ccdc184 Zc3h12a Usp49 Nlk Pde8a Aph1c Elovl6 Tgif2 Zfp385c Atxn10 Bmx Slc41a3 Necab1 Calb2 Tyw1 Fnip1 Nup42 Ranbp2 Tsga10 Ip6k2 Glrx5 Trp53inp2 Atp13a4 Glul Jup
Pygm Rbm28 Fyttd1 Ngef Prkg2 Polr2f Cep55 Clcn7 Dpp4 Plxdc2 Akt2 Zdhhc16 Ap2b1 Ehmt1 Vstm5 Tbx10 Lrrc4c Rwdd2a Bag5 Jpt1 Plpp5 Zfp119b Plekha8 Poldip3 Mamdc4
Sec61b Tcea2 Ints13 Ubxn10 Mien1 Det1 Nudcd1 Slc31a2 Sin3b Smarcb1 C1rl Vps18 Wdr48 Gm10699 Pcbp2 Nprl3 Mier1 Ppp2cb Ccdc110 Pik3r3 Npc2 Pitpnm1 Cirsr Dach1 Cfap184
Angel2 Acsl4 Pspn Patj Tbc1d22b Osgin1 Pitpnc1 Rnf43 Zdhhc12 Gtf3c4 Zfp677 Plag1 Nprl2 Pik3r6 Agtrap Gtf3c2 Shkbp1 Kbtbd8 Sema3b Acd Hpgd Clcn2 Rraga Wdsub1 Tnfaip8l2
Anp32a Klrg1 Rce1 Shroom3 Lrrfip2 Efemp2 Ube4b Cxcr2 Cwc27 Stk25 Ddx6 Capstert Wbp1l Cwc15 Ppp4r1 Zdhhc6 Huwe1 Igf2r Sirt3 Arhgap6 Tti2 Adprs Ttc5 Arhgef6 Tmc6
Ccdc121rt3 Lzts1 Pecam1 Nfyc Slc7a11 Kdelr1 Kif13b Mgat4c Rgs10 Crebl2 Ap5z1 Dusp14 Polk Mrpl52 Pik3cb Nsd3 Gm10717 Khk Myl12b Lingo2 Mrpl30 Ncapg Dhx16 4930447C04Rik Trap1
Gnb4 Lilrb4a H2ac22 Bcr Omg Cxcl2 Nup58 Kif14 Bcap29 Zfp36l1 Taf6 Rnf216 Ehbp1 Tmem177 Ube2z Snurf Stx5a Uxt Ugdh Xrcc5 Rnf115 Gm20449 Vps8 Lrtm2 Rnf114
Rnf122 Mief2 Evi5 Dync1li2 Zfp688 Mapkapk5 Slc26a6 Cfap161 Rpap2 Rad23a 4833439L19Rik Colq Sub1 Matk Csf2ra Fam110d Kifap3 Plpp6 Steap2 Tk2 Cdk5r2 Izumo1 Fip1l1 Efhd2 Chac1
Acbd6 Serping1 Slamf6 Cd24a Mthfd2l Lxn Mast1 Tspan13 Gm42791 Vldlr Mtarc2 Nrxn1 Fam53c Pigb Snrpd2 Oma1 Ubr4 Dock9 Atox1 Prmt7 Zfhx4 Cd82 Kbtbd11 Dido1 Hmgn2
Hus1 Rpa1 Smad3 Zfp82 Tlk2 Cxcl17 Lcor Zfp608 Pax9 Trappc3 Mylk3 F2r Zmym1 Wdcp Zfp512 Opn1sw Insyn2b Pdss1 Ptgr3 Eya3 Abhd15 Med31 Vapa Dnah2 Fau
Glyr1 Slc25a11 Zfp708 Phyhipl Map2k6 Wdr17 Pla2g6 Tlr5 Tnfsf13b Pias2 Trib3 Mlx Spock2 Dgki Atf7ip Vps28 Megf11 4930519P11Rik Trip10 Ncbp1 Lrp10 Moxd1 H2ac20 Crybg2 Slc35a4
Elmo2 Ndufs8 Cemip2 Tmcc1 Lcmt1 Ncmap Gm42688 Dnmbp Zbtb20 Rnpepl1 Ptpn7 Gm4491 Ttc17 Gars1 Adamtsl4 Tcf7l2 Hebp1 Llgl1 Cdc16 Tbl1xr1 Slc25a24 Cdh4 Mief1 Trp53i11 Csrp2
Rps27a Gm20661 Eif2s1 Mrpl20 Sema6c Ctsh Irf7 Trnt1 Obi1 Nde1 Ankrd24 S100a11 Dapp1 Unc119b Letm2 Rpf1 Wnt2b Hacd2 Amer2 Ap1b1 Ntn1 Lin7a Oas1f Pabpc4 Sema7a
Hyal3 4921513I03Rik Trps1 Etv4 Zranb2 Notum Trappc13 Pigo Mettl25b Cebpg Eif4e Slc40a1 Frmd6 Bco1 Skp2 Hdhd3 Txn2 Surf4 Tspan4 Ldhal6b Psmc3ip Capzb Rab7b Psmd6 Hnrnpr
Rhod Atxn2l Pbx2 Elmo1 Pdcd10 Bcl2a1c Mbnl2 Pear1 Hnrnpul1 Ift43 Pdia4 Znhit2 Rhd Pgrmc2 Kcnmb4 Nek2 Samd8 Zfp280d Ryr1 Dynlt2b Tarbp2 Scfd2 Nuak1 Tns1 Fbxo10
Arhgap20 Usp53 Dach2 Cmpk1 Shld2 Htr1d Serpinb6a Elmo3 Gm17535 Copa Gnpda1 Pgghg Lig3 Rab3gap2 Macf1 Flywch2 Gstm2 Drap1 Mak16 Ostm1 Vdac3 Cklf Fth1 Emp3 Prelid2
Ift20 Sfpq P3h4 Pls1 Malt1 Cfap300 Kremen1 Wdr5 Alg13 Acp2 Ccdc171 Efna1 Glrx2 Plagl1 Dhx34 Maml1 Nrg1 2610008E11Rik Tmed5 Prkn Prdm12 Esrra Pax5 Satb2 Cdc25a
Rab6b Wdr44 Csnk1d Scg5 Pou3f2 Ankhd1 Glmn Igfbp2 Pcyox1l Arhgap39 Pkd2l1 Pth1r Gpr39 Med7 Ddrgk1 Ncln Rnf112 Ccng1 Dhx36 Stimate Ccpg1 Pigz Dnajc24 Hps6 Scaf8
Galnt11 Ppp1r18 Frg1 E2f3 Mtfr1l Amer3 Gm5447 Terf2 Gm10267 Gata3 Acyp2 Atxn1l Nle1 Gsto1 Stx4a Suclg2 Kdm8 LTO1 Kif1b Pds5a Trpm7 2610021A01Rik Mettl9 Pip4p1 Nhs
Trim28 Hax1 Flt3l Prokr1 Plppr2 Macroh2a1 Faf2 F2rl2 Ubxn4 Abcg5 Unc45a Kazn Ahsa2 Eci1 Fbxo46 Plekha2 Fgfr1 Rpusd1 Tmtc3 Kctd18 Snapin Klhl32 Dtx2 G0s2 Nme9
Shmt1 Plce1 Tmem131l Emilin1 Clpx Atg5 Tti1 Arfgef2 Tmem97 Dnajc12 Rasa3 Rpl22l1 Fam89b Garre1 Helq Gpnmb Setd1a Myog Arhgef25 Ganc Spint1 Actn2 Pou4f1 Btg3 Als2
Rbm17 Apex1 Golga1 Tuba1c Hapln4 Castor1 Hrk Chd4 Tdrd5 Zfp804a Ptprc Man1a2 Gm28036 Sox9 Gk5 Tma7 Mertk Gpcpd1 Map4k3 Heatr9 Adamtsl3 Ebf1 Sdhc Memo1 Shld1
Qsox1 P2ry6 Clint1 Gpc4 Cys1 Acp6 Lamtor2 Tcf19 Lancl1 Dnajc14 Tomm6 Wasf2 Cnep1r1 Homer3 Vwc2 Rgs12 Bcar3 Samsn1 Frem1 Gm14325 Rhbdd2 Snx29 Cdc45 Git2 Arl15
Gcsh Tigar Sik2 Spata6 Tada1 Mapk12 Pyurf Snx18 Ppp4r3b Slc38a10 Pttg1 Klhl10 Gm29094 Igf2bp1 Ly6k Tyms Glud1 Zc2hc1a Klf11 Vamp3 Pm20d1 Mfn1 Tmem67 Sdhaf2 Hhex
Galnt18 Pde10a Jmjd7 Traip Lrrc1 Lhfpl7 Tmem255a Anapc2 2610318N02Rik Ddb2 Ubn2 Peak1 Snrpd3 Nipbl Fbxo24 Slc9a2 S100a8 Susd4 Tamalin Sugp1 Cish Cycs Nr2c1 Carf Grid2ip
Tub Lsm8 Ap1s3 Tsr1 Kif2a Bbof1 Zfand2b Plekha6 Cdc42ep4 Fndc4 Iqch Dynll1 Slc26a10 Adss1 Ptpra Fndc7 Naip2 Yars1 Wscd1 Cmc1 Txnrd1 Ogdh Mgll Paqr8 Mrnip
Robo3 Slc25a45 Esr1 Rmdn1 Gls Atf3 Tcp1 Spty2d1 Dnaaf4 Awat1 Tspan15 Cog6 Ppm1h Qdpr Epn1 Peli2 Map4k2 Zfp771 Prkdc Map2k3 Isg20l2 H2ac6 Tvp23b Tc2n Frrs1l
Srrm2 Btbd2 Dmrtb1 Ing1 H2ac25 Arhgap24 Tmem191 Jmjd8 Pigm Eef1e1 Akap8l Slc52a2 Cyba Mtmr6 Man2a1 Prr11 Sdf4 Gm17490 Cerkl Lrrc57 Trmt6 Mtif2 Zfp41 2010315B03Rik Sptbn1
Snd1 Gchfr Klc2 Ints12 Psmb4 Mettl2 Lhx2 Selenbp1 Tsc22d4 Mxd3 Tnip3 Nnt Tnfaip6 Fgd4 Tnni1 C1qc Kif18a Znrf2 Ptrh2 Prr19 Stxbp5 Klhl34 Rsrp1 Pla2g12a Htra1
Cep19 H2ac13 Mpdu1 S100a7a Kcnk3 Zfp808 Hpdl Lrrc14 Arl16 Cbx5 Adam10 Jph1 Htatip2 Timp1 H2-DMa B3glct Tlr6 E2f6 Klf13 Mpst Gtf2a1 Trhr Cyth2 Prrc1 Pank1
Wdr74 Sparc Entr1 Prrx1 Ctnnal1 Pmpca Trim32 Smad2 Faf1 Cct2 Vsir Gpr62 Cops9 A530084C06Rik Sh3bgrl3 Mvp Fgf18 Casp14 Myl6b Pex12 Zfp236 Hcst Il2rg Slc25a29 Dnah9
Fndc1 Celsr3 Pim3 Psme3ip1 Pdap1 Tanc2 Ywhab Cdk14 Gm38303 Swap70 Mms19 Rnf44 Vgll4 Ankle1 Sntn Sapcd2 Amfr Rnaseh1 Ube3a Cracdl Prickle2 Cdk8 Fdft1 Ssbp4 Mrpl2
Uggt2 Aph1a Syn1 Sumf2 Osbpl7 Paip2b Eif4g2 Scn3a Vwa1 Dync1li1 Ncapd2 Cog7 Zfp207 Zscan25 Slc6a21 Defb14 Spsb4 Nid2 Gpr158 Mef2a Srgap2 Bace1 Zcchc14 Terf2ip Tmem161a
Lhfpl1 Xcl1 Unc5a Srp72 Wipf2 Dgkb Arfip2 Trim6 Arhgap21 Chrna6 Ccm2 Spry2 Wdr83 Tbc1d20 Kbtbd4 Traf3ip2 C130050O18Rik Lcp2 Atg101 Dnmt1 Lpin1 Afap1 Zwilch Atoh7 Capza1
Dgcr6 Ulk1 Desi1 Camsap3 Chm Zc3h4 Vdac2 Bcas3 Acacb Lyn Spata7 Hdgf Ndfip2 Krtap17-1 Golph3l Impa1 Lysmd3 Ddx50 Diaph2 Trp53tg5 Emsy Stim2 Ifnar2 Zfp687 Eif4e2
Zkscan5 Ythdf3 Mis12 Dab2ip Crygc Mbtps1 Suz12 Cenpa Thap7 Senp5 Ndufa5 Ptpn18 Gm27029 Usp36 Rassf9 Drc8 Lrrc59 Rgs1 Sfrp1 Extl2 Zc3h13 Epo AB124611 Rbck1 Mrps33
Pomp Larp7 Gcc1 Eif2b3 Nuak2 Cdk10 Grin1 Cyp4f18 Ddx52 Ect2 Msto1 Proser3 Rfc4 Naa30 Slfn4 Dll4 Noxo1 Ints5 Ttyh3 Ddx10 Hrh3 Napepld Nmral1 Fabp12 Pros1
Bcs1l E2f8 Slc35a3 Il12b Bcl9 Ppil3 Dlx4 Sco1 Dcaf5 Tacc1 Abhd17b Tnfrsf23 Hcls1 Tango6 Rplp2 Icam1 Akap1 Rcbtb2 Lyrm4 Ppp1ca Rab31 Ppp1r27 Npff Eeig2 Mx2
Ddx18 Klk9 Crmp1 Uspl1 Cactin Ift70a2 A430033K04Rik Polg Ptpn6 Cxcr4 Gm5444 Maff Cant1 Kpnb1 Cyp1b1 Dstyk Hacl1 Sall2 Atf6b Dlg2 Hdgfl2 Prrg4 Bank1 Bean1 Timm44
Gtpbp4 Slco1a5 Tirap Il9r Ttc39b Rfx6 Kif26a Rasl12 Lamtor3 Smyd5 Rph3a Iqsec3 Hoxb5 Ssr2 Nt5c2 Ak1 Wdr35 Gjb3 Kdm3b Ddit3 Relt Unc93b1 Elp3 Gab3 Snrnp25
Adam3 Tm9sf2 Ubxn7 Rbfa Golga3 Mrps2 Cfl1 2010109A12Rik Trappc10 Yae1d1 Pnpt1 Naaa Cdh11 Gpr65 Mrpl55 Pcp4l1 Tmem101 Sft2d2 Fut8 Dlx2 Odr4 Akap12 Cars1 Zbtb38 Gtf2f1
Pacc1 Nopchap1 Pccb Eaf1 Pura Uros Ran Rps19 Nup133 Epm2aip1 Nutm1 Taco1 Itih5 Kdm6b Sucla2 Pik3r4 Serhl Mtss1 Eya1 Creld2 Ranbp17 Med1 Krtdap Bckdk Dynlt4
Ltn1 Pdcd6ip Rhobtb3 Smox Ap5b1 Clhc1 Otud4 Rab24 Ina Pmepa1 Senp7 Triobp Lct Trav13-5 Dnajb5 Dedd Phlpp2 Dap3 Prmt5 Foxred1 Luc7l2 Aimp2 Cd63 Cpsf7 Nfkbiz
Aars1 Anapc15 Rwdd4a Cdc25b Drd3 Zfp35 Fbxw8 Parp2 Lactb2 Yipf2 Katnb1 Aamp Prr13 Zfp36 Slc17a1 Srbd1 Ormdl1 Phlpp1 Cmtm3 Zfp322a Rbm43 Mroh1 Rsph3b Clip3 Jdp2
Arhgef15 Retreg2 Etfdh Socs1 Derl1 Dusp2 Elk4 Plcg1 Ndufs7 Ift22 Eef1akmt1 Polr2h Itgb4 Txlna Mcoln1 Vstm2a Ano7 Cd300c Etv6 Hmgxb3 Slc6a8 Phlda3 Map6 Emc6 Skap1
Wbp2 Wdr1 Ppp1r12b Tpgs2 Rprd2 Oxsm Dync1i1 Hoxa2 Or4c35 Ctsl Ppp3cb Ninj1 Tmem208 Sirt4 Rgs8 Isca1 Fbxo22 Tunar Il4i1 Zfp932 Ppil2 Atraid Brd2 Arhgap44 Oprd1
Copz2 Kif11 Ndufc2 Tgtp2 D3Ertd751e Ugt1a1 Prss41 Col3a1 Card19 Dbil5 Prkacb Zmpste24 Hacd4 Cenpt Slc29a2 Gm14137 Vnn3 Cnnm2 Acap2 Nomo1 Ramp2 Ckap5 Snu13 Slc39a3 Gdap2
Cops4 N4bp1 Kat8 Sptbn4 Ube2o Elf5 Fpgt Stk32b Auh Hlf Hdac5 Lrsam1 Asf1a Slc25a23 Tnk2 Ccdc69 Chst1 Il3ra Tlcd5 Tnfrsf13c Twf2 Alg10 Tenm3 Mst1 Pigf
Ndrg4 Sprr1a Gm28308 Tm6sf1 Gm5627 Skic8 Mthfd1 Magohb Sec23a Mcu Gramd1c Sh3pxd2a Mkln1 Atl1 Ttc1 Trio Snx30 Ankmy1 Ift46 Anks3 Kif2c Niban2 Psmd9 Ppan Rbbp8
Pus10 Umps Szrd1 Coq9 Tubgcp2 Npas2 Scyl3 Uqcrh Dnajc21 Gm17304 Poc5 Hspa14 Ube2l6 Atp8b2 Guf1 Triqk Pknox1 Zfp599 Sdad1 Trappc2l Dusp23 Iftap Pnn Mtcp1 Tfap2b
Coa3 Slc25a21 Sclt1 Med15 Ift38 D930020B18Rik Nup210 Ap4e1 Nup188 Prpf40b Mphosph6 Ears2 Hcn1 Apoa4 Lgals3 En1 Ccdc191 Zfp958 Ppie Mettl15 Serpind1 Alcam Ube2j1 Clnk Pla2g7
Lemd2 Stk36 F8 Rnf4 Znhit1 Nek6 Adar Sp6 Sectm1b Rnaset2b Stmnd1 Gm10642 Pabir1 Zfp457 D6Ertd527e Nfs1 Gmfg Fezf1 Nav1 Morn5 Nup43 Apbb2 Zfp821 Gmnn Cbr1
Adamts1 Gdap1 Dennd6b Fkbp4 Mrps15 Cldn23 Hnrnpul2 Ptx3 Nalf1 Lpin3 Slc22a15 Tmem221 Rtf1 Slc4a3 Zmat4 Palmd Cdc14b Adh7 Spring1 Nbeal2 Zfp668 Lgalsl Sort1 Mrps18b Ranbp3
E2f7 Ypel3 Col11a2 Zfp536 Dnaaf10 Psmc5 Kdm1a Hmox2 Tcf23 Rab3il1 Psmg2 S100a16 Mok Exo1 Tenm2 Zfp87 Pdia3 Rab3a S1pr2 Mideas Maskbp3 Rpl7l1 Lemd1 Fam241a 4930535I16Rik
Dcp1a Snx20 Leprot Upf1 Itih1 Ercc2 Midn Lilra6 Zfp950 Eif2b2 Dennd2d Ust Ano10 Naf1 Tut4 Slc45a4 Cfl2 Dele1 Zfp276 Kcnk16 Rgs9bp Rab42 Sephs1 Rab33b Ifrd2
Sdf2 Cutc Os9 Galnt2 Tvp23a Tmem198b Hp1bp3 Btbd9 Cgrrf1 Dph6 Clec4g Foxo3 Grina Nlrx1 Tcaim Lias Ppm1g Eml3 Tmem229b H2ap Mid2 Cpd Jakmip2 Scarb2 Afp
Wbp4 Dnajc19 Stt3a Ndufs1 F2rl3 Dnai7 Mcm3ap Lix1 Ttc8 Bub1 Cd300ld3 4933409G03Rik Eif3i Cacfd1 Rsad2 Mettl8 Rps18 Klf5 Syde2 Nasp Hsdl2 Pde4a Myo9a Nell2 2310022A10Rik
Rufy1 Fam204a Pdlim5 Polr3k Cd300lb Vcpip1 Ier3ip1 Tspyl5 Ptprj Rrp7a Abtb1 Prss46 Prpf19 Klhl28 Abcb1b Usp12 Mrpl49 Serpina12 Mms22l Vgf Morn2 Vegfc Kmt2e Fstl5 Six2
Oc90 Slc37a3 Snrpb Garnl3 Ryr2 Chrnd Gnal Pja1 Aldh1a3 Atp6v1d Hspe1 Ndc80 Yif1a Gm4861 Anxa6 Slc48a1 Miip Fgd2 Glg1 Cyp2w1 Ppil6 Bcor Cald1 Yipf4 Ushbp1
Snrnp200 Gga3 Abhd18 Mbtd1 Top3b Naa16 Eif4e3 Zfp579 Ralb Spag9 Eml2 Smim5 Tstd3 Kifbp Gata6 Ppil4 Ncapg2 Phkg1 Pex11a Schip1 Prdm15 Laptm4a Abracl Tmem41a Tmem106c
Nptxr Flot1 Syt7 Prss42 Smc6 Scgn Arhgap9 Sh3bp5 Isca2 Dnajc15 Patz1 Tprkb Pja2 Idh3a Adgrg2 Omp Calm2 Ece2 Slc17a6 Zdhhc14 Nmt2 Togaram1 Slc37a1 Rexo2 Ogg1
Chek2 Pdgfd Runx1t1 Calu Ccdc148 Kiaa0895 Stac3 Dact1 Ahcy Zap70 Tnfaip8l1 Helt Lzts3 Tmem237 Ccdc157 Map2k2 Slc2a8 Ints7 Unk Tmprss5 Psmd2 Nr1d1 Rmnd5b Vdr Bok
Psmd13 Bcat2 Rpf2 Tcp11l2 Diaph1 Hopx Ccdc174 Polr1d Def8 Stom Fgd5 Ap3b1 Gnpnat1 Cul4b Flnc Nme7 Cnpy4 Slc45a3 Acox2 Csnk1g2 Ripk2 Trim30b Vps33b Dhx32 Helb
9230112D13Rik Txlnb Mrps17 Vcp Apba3 Mink1 Gm2a Mnt Cfb Rflnb Gstm6 Tle1 Rapgef2 Ascc1 Ddx42 Elovl1 Tcf7 Clvs1 Atn1 Arap3 Fastkd3 Fam187b Elovl7 Dnajc18 Ptprg
Mad1l1 Polr3c Reps1 BC024139 Gck Gabarapl2 Zfp438 Ints10 Ache Camk4 Spata18 Taf9 Rnf111 Dlx6 Uvssa Map1b Fbxw7 Pdcd7 Ggn Kars1 Thoc6 Dagla Capn5 Kmt2d Trbv12-2
Hipk3 Ly6c2 Gprasp3 Kcnk10 Aldh18a1 1700029H14Rik Ppm1l Anks1b Hs2st1 Armc9 Zfp503 Pptc7 Cntnap2 Shank1 Ercc4 Abt1 Ewsr1 Sfrp2 Nqo2 Atpaf2 Atp5pb Slc10a3 Fmn2 Nucleolin Rps6kb1
Krtap2-22 Med25 Mrpl36 Rspry1 Hcar2 Med26 Cpne3 Plpp7 Dus4l Lpp Ptger4 Vps4b Tubb2b Ppil1 Spry1 Pip4k2c St3gal4 Ptpn5 Zrsr2-ps1 Pdik1l Wdr41 Zfp799 Gast Nhlrc1 Kcna7
Impdh1 Lpar3 Ppid Crebzf Pop7 Lmtk2 Abat Epb41l2 Rnf31 Snrpa Mgat5b Itpa Cpeb2 Mmd Mapk8 Kif1c Scyl1 Tns4 Cbfb Heatr5a Asb11 Hip1 P4ha2 Nkx3-2 Impa2
Cyp46a1 Swi5 Efna5 Dok1 Gtpbp2 Tubgcp5 Tmem150a Atf7 Slc25a2 Cnbd2 Zfp51 Limk2 Ccna1 Gnb1 Gm26938 Kmt2b Micos13 Acad9 Tyrobp Ubqln1 Coro7 Adamtsl1 Ark2c Parp12 Cmklr1
Kifc3 Galnt17 Fbxo30 Acly Cdkl2 Hif3a Cuedc1 Fbxo31 Zfp94 Gpkow Amz1 Egflam Spp1 Ston2 Mphosph8 Fhit Riox2 Phactr4 Klhl17 Hsd17b12 Slc25a28 Slc2a1 Smg7 Khnyn Elavl2
Slc46a3 Epha3 Elp1 Ciao3 Ap1s2 Pld2 Nmt1 Rfx1 Abhd6 Bpifa1 Cenps Kcnab1 Ttc16 Ten1 C1s1 Aox4 Dhdh Hook1 Psmc6 Cntnap5b Arhgap23 Etnk2 Cep70 Uri1 Serpinb2
Fkbp5 Cope Dus2 Txndc11 Marchf1 Lair1 Ctnnbip1 Fyn Taf1d Adam18 Dand5 Adarb2 Ralbp1 Slc4a1 Ssbp2 Rhov 2310033P09Rik Gstm4 Gstt1 Tmc8 Hprt1 Snx33 Fam81a Slc2a9 Slco1a6
Herpud1 Syn3 Or10aa1 Ccp110 Tmed3 Slc25a16 Cyb5r1 Scn2a Slc66a1 Psap Kirrel3 Ece1 Abitram Tmem234 Ffar4 Hacd3 St6galnac1 Nxn Nucb2 Sema3f Ube2c Fbxw10 Fancc Nsf Blvra
Dlgap3 Rack1 Slc35e4 Tmem41b Masp1 Hes6 Hsf2 Srm Rps6kb2 Snrnp40 Mknk1 Spry4 Meak7 Cabp2 Coq6 Saa3 Cenpo 1700001O22Rik BC029722 Pdpr Csf2rb2 Svop Tmed2 Dclre1b Btbd19
Pde6d Creb3l1 Cxcr5 Txndc17 Pycr2 Tbck Gm20517 Gapt Prss27 Gtf2h3 Grm1 Morn4 Trip12 Paics Bckdha Tmem256 Stx6 Fhip2b Apobec1 Kcnip2 Rsu1 G2e3 Smurf2 Cavin2 Otx1
Rab3c Myl9 Greb1l Fancm Sspo Dhdds Rap2a Mindy1 Rbm15 Phf1 Otud7b Hexd Rcan2 Smim14 Slc25a42 Clec10a Rab5b Mc2r Ids Gpatch8 Ube3c Rbbp7 Ifnar1 Zfyve27 Afmid
Zdhhc24 Dlst Chrdl2 Mcm6 Mrpl35 Gm20422 Dusp18 Shd Trappc6b Ing5 Pla2g4b Add1 Crlf3 Snap29 Mtmr10 Cul2 Stard4 Ppp1r9b Nop56 Wdr18 Myg1 Wdr81 Nova1 Ifna12 Cep83
Zfp532 Rpl15 Rasgrf1 Gzme Tmem154 Dmtf1 Mtrf1l Kcnab2 Nsun6 Fimp1 Dhfr Malsu1 Klf7 B3galt5 Zfp354b Suds3 Fmnl2 Tmem229a Ubc Zfp523 Commd3 Zfp696 Exosc9 Anapc16 Aurkaip1
Ca10 Tm4sf1 Ccl20 Pebp1 Gm10800 Myl3 Lgr4 Snrpc Aatf Aco2 Elapor2 Rpl12 Arhgdib Akr7a5 Ccsap Duoxa2 Zfand5 Tuft1 Rnh1 Nrip1 Rac1 Tha1 Zfp729b Usp18 Or10g1b
Wdr4 Rhog Cnot7 Tango2 Nemf Hoxb2 Tpm4 Cdc40 Trpc3 Hs3st3a1 Hspa1a Heatr6 Pkn3 Dlgap5 Tex14 Mrps25 Zfp365 Tbc1d24 Avp Coxfa4l3 Nkx2-9 Mdga1 Ttc38 Rnase10 Sncg
Rpl7a Pld1 Nrros Tecr L3mbtl3 Hnrnpa1 Ppp2r2a Klhl35 Lrrc2 Nfkb1 Sh3rf2 Col1a1 Coro1a Sulf1 Rap1b Zfp281 Dynlrb2 Cog1 Nt5dc3 Prkcq Heatr3 Epc2 Clec2h Cdk2ap2 Gdpgp1
Tmem109 Grk2 Zfp160 Sack1d Oosp2 Mtco2 Ankrd13c Fbxw5 Bcl2a1b Vma22 Ank3 Exo5 Adprh Secisbp2 Trmt1l Defa30 Naip5 Ak8 Cacnb4 Sgpl1 Ndrg3 Gtsf1 Aloxe3 Xaf1 Pdzd2
Cep112 Prrc2b Cmc2 Pcyt1a Prkar1a Cdon Efcab14 Pdia5 Tnfrsf14 Rfng Dynlt5 Aldh1l1 Trim63 Celsr2 Tm7sf3 Crtap Aox1 Mrps23 Slc39a7 Csf3r Prep Nsg2 Gtf2ird2 Gadd45b Pik3r1
Ttc12 Dok2 Cd177 Atp10d Btaf1 Ublcp1 Zfp292 Pcdhac1 Cdkn2a Plcxd2 Ip6k1 Trpv3 Myo5a Parn Lmo7 Rnf144b Zfp786 Crtc2 Mri1 Dctn3 Blcap Ctif Zcchc9 Prkch Commd1b
Setd3 Psmb1 Tmem175 Thsd4 Hs3st6 Nek1 Ubr1 Marchf5 Mtnd2 Slc19a2 Ncoa7 A730049H05Rik Fem1b Spred3 Ggt1 Phrf1 Ppip5k1 Zcchc24 Ubac1 Ecd Ttc24 Ssbp1 Ankzf1 Epor Nudt22
